Organism: Danio rerio
Source: Gene Ontology annotations
Aspect: cellular component
Evidence codes: IBA biological aspect of ancestor

Genes annotated directly (2):
- lyrm4a (LYR motif containing 4 a): part of, IBA
- lyrm4b (LYR motif containing 4): part of, IBA

Further genes annotated to more specific terms (1):
iscua

GO term: L-cysteine desulfurase complex
A protein complex capable of cysteine desulfurase activity decomposing L-cysteine to L-alanine and sulfur. It belongs to a ubiquitous family of pyridoxal 5-phosphate (PLP)-dependent enzymes.
Identifier: GO:1990221
Parent terms: is a sulfurtransferase complex
Child terms with annotated genes: mitochondrial [2Fe-2S] assembly complex (1)
